# THAP11 (THAP domain containing 11) (part 2 of 5)

Organism: Homo sapiens
Source: UniBind robust binding sites
Method: ChIP-seq peaks with a well-placed motif match, within 1000 bases of a transcription start site; from most of the collection's experiments

Genes with a site, most supported first, continued:
LOC107985694, NKAP, ENSG00000282933, INTS6L, INTS6L-AS1, MTND2P28, MTND1P23, FAM41C, ENSG00000272438, SAMD11, KLHL17, PLEKHN1, ISG15, HES4, AGRN, TTLL10, B3GALT6, SCNN1D, ACAP3, PUSL1, DVL1, CCNL2, MRPL20-AS1, TMEM278, ATAD3C,
ATAD3B, SSU72, SSU72-AS1, CDK11B, FO704657.1, SLC35E2B, CDK11A, ENSG00000227775, NADK, GNB1, GNB1-DT, TMEM52, CFAP74, LOC124903824, MORN1, RER1, PEX10, PLCH2, HES5, AL139246.5, ENSG00000238164, MMEL1-AS1, PRDM16, ENSG00000287828, ARHGEF16,
TPRG1L, AL513320.1, TP73, ENSG00000227589, AL365330.1, LRRC47, C1orf174, LINC01134, KCNAB2, NPHP4, RPL22, RNF207, ENSG00000226944, ICMT, ICMT-DT, AL031848.1, PLEKHG5, NOL9, TAS1R1, THAP3, DNAJC11, CAMTA1, ENSG00000237436, RNU1-8P, PER3,
PARK7, ENSG00000227634, RERE, RPL7P11, ENSG00000232208, GPR157, MIR34AHG, LNCTAM34A, H6PD, SPSB1, AL928921.1, TMEM201, PIK3CD-AS2, PIK3CD, AL357140.4, CTNNBIP1, LZIC, NMNAT1, AL357140.2, UBE4B, KIF1B, PGD, CENPS, CENPS-CORT, AL139424.1,
PEX14, TARDBP, SRM, EXOSC10, ENSG00000230337, UBIAD1, DISP3, MAD2L2, AGTRAP, CLCN6, MTHFR, ENSG00000278852, NPPB, RNU5E-1, RNU5E-4P, AL021155.5, KIAA2013, MIIP, TNFRSF8, VPS13D, LINC02766, DHRS3, AC254633.1, ENSG00000288927, PRDM2,
TMEM51, TMEM51-AS1, TMEM51-AS2, FHAD1, EFHD2, LOC124903852, CASP9, AGMAT, ENSG00000235084, ENSG00000237301, DDI2, TMEM82, ENSG00000224321, RPS16P1, SPEN, SPEN-AS1, ZBTB17, HSPB7, EPHA2, ENSG00000227959, AL109627.1, CPLANE2, NECAP2, LINC01783, RNU1-6P,
NBPF1, MST1L, ENSG00000290851, RNU1-2, MFAP2, SDHB, RCC2-AS1, RCC2, ENSG00000290096, KLHDC7A, IFFO2, UBR4, EMC1-AS1, MRTO4, EMC1, SLC66A1, AKR7A2, ENSG00000240490, ENSG00000158747, MICOS10, MICOS10-DT, ENSG00000270136, TMCO4, UBXN10, PLA2G2C,
AL139254.3, FAM43B, CDA, SH2D5, AL663074.1, HP1BP3, ECE1, NBPF3, ALPL, LINC02596, HSPG2, LINC00339, LINC01635, ENSG00000289694, CDC42, ZBTB40, KDM1A, TEX46, LUZP1, ENSG00000289014, HTR1D, ASAP3, E2F2, ELOA-AS1, PITHD1,
GALE, HMGCL, FUCA1, H3P1, PNRC2, MYOM3, IL22RA1, IFNLR1, GRHL3, LINC02800, STPG1, NIPAL3, RCAN3, NCMAP, ENSG00000264443, SRRM1, AL445648.1, TMEM50A, RHCE, MACO1, LDLRAP1, MAN1C1, PAQR7, PDIK1L, CNKSR1,
CEP85, SH3BGRL3, UBXN11, DHDDS, HMGN2, RPS6KA1, LOC124904769, ENSG00000289452, ARID1A, AL512408.1, ENSG00000290006, PIGV, ENSG00000289554, GPN2, KDF1, SLC9A1, ENSG00000231207, GPR3, WASF2, AL445490.1, IFI6, PPP1R8, ENSG00000286433, RPA2, XKR8,
AL512288.1, DNAJC8, MED18, RCC1, SNHG3, ENSG00000279443, ENSG00000229388, GMEB1, YTHDF2, ENSG00000289291, AL009181.1, EPB41, AL357500.1, PTPRU, MATN1-AS1, LINC01778, LOC400748, SNRNP40, ZCCHC17, FABP3, SERINC2, TINAGL1, ENSG00000229167, PEF1, ENSG00000235790,
AC114488.3, AL354919.2, SPOCD1, KHDRBS1, TXLNA, IQCC, ENSG00000224066, EIF3I, TMEM234, MTMR9LP, ENSG00000290045, LCK, MARCKSL1, BSDC1, ZBTB8A, RBBP4, TSLIG1, NHSL3, S100PBP, YARS1, FNDC5, HPCA, RNF19B, AZIN2, ZNF362,
PHC2, ENSG00000233246, AL121988.1, SMIM12, ZMYM1, NCDN, KIAA0319L, PSMB2, AGO1, ADPRS, COL8A2, MAP7D1, STK40, MRPS15, CSF3R, AL596257.1, ZC3H12A, LITATS1, SNIP1, EPHA10, MANEAL, MTF1, SF3A3, FHL3, RRAGC,
RRAGC-DT, AKIRIN1, NDUFS5, MACF1, PABPC4, BMP8B, LOC101929536, LOC130932201, LINC02811, TRIT1, MYCL, MFSD2A, CAP1, PPT1, RLF, TMCO2, ZMPSTE24, ENSG00000259943, COL9A2, SMAP2, ZFP69, EXO5, ENSG00000238287, RIMS3, NFYC,
ENSG00000272145, CITED4, CTPS1, ENSG00000204060, FOXJ3, RIMKLA, ZMYND12, PPCS, CCDC30, YBX1, ENSG00000285728, CLDN19, ERMAP, SVBP, ENSG00000288955, SLC2A1, SLC2A1-DT, AC099795.1, EBNA1BP2, CFAP57, MIR6733, C1orf210, KDM4A, ENSG00000284989, B4GALT2,
CCDC24, SLC6A9, LOC107984948, LOC100130714, RNU5D-1, KIF2C, RPS8, SNORD46, AL592166.1, SNORD55, DYNLT4, BTBD19, ENSG00000290041, EIF2B3, UROD, HECTD3, LINC01144, TESK2, ENSG00000288208, PRDX1, TMEM69, POMGNT1, LRRC41, UQCRH, NSUN4,
ENSG00000291138, MKNK1, MOB3C, EFCAB14, CYP4A11, LINC00853, ENSG00000225506, STIL, TRABD2B, SPATA6, CDKN2C, FAF1, ENSG00000290102, MIR4421, RNF11, TTC39A, EPS15, OSBPL9, NRDC, KTI12, AL445685.1, ENSG00000285839, TXNDC12, ZFYVE9, CC2D1B,
AL513218.2, ENSG00000224680, ORC1, PRPF38A, TUT4, COA7, ZYG11B, ZYG11A, ECHDC2, CPT2, RPL37P7, YIPF1, DIO1, SSBP3, DHCR24, ENSG00000233203, AC096536.2, PCSK9, USP24, ENSG00000260971, RPL23AP85, PRKAA2, FYB2, C8A, DAB1,
OMA1, AL035411.3, MYSM1, JUN, LOC101926907, ENSG00000290013, ENSG00000237352, FGGY, HSD52, CYP2J2, NFIA, KANK4, USP1, PGM1, ROR1, ENSG00000234784, JAK1, LINC01359, DNAJC6, ENSG00000290094, MIER1, ENSG00000238139, DEPDC1, DEPDC1-AS1, LRRC40,
SRSF11, ANKRD13C, ANKRD13C-DT, CTH, CRYZ, TYW3, ENSG00000230863, MSH4, DNAJB4, AC103591.3, GIPC2, ENSG00000233008, TTLL7, GNG5, CTBS, ENSG00000284882, ENSG00000289881, SSX2IP, C1orf52, DDAH1, AC092807.3, CCN1, SH3GLB1, CLCA4-AS1, LOC105378831,
HS2ST1, SELENOF, ENSG00000267561, LINC01140, PKN2, PKN2-AS1, KYAT3, RBMXL1, LRRC8C, LRRC8C-DT, ENSG00000271949, ENSG00000228175, ENSG00000225446, LINC02609, CDC7, GFI1, H3P3, EVI5, RPL5, ENSG00000224093, BCAR3, MIR760, AL049796.1, GCLM, ABCA4,
ABCD3, AC118469.2, F3, ENSG00000288736, TLCD4, RWDD3, RWDD3-DT, PTBP2, DPYD, PALMD, SLC71A1, ENSG00000288826, DBT, ENSG00000230287, SLC30A7, DPH5, DPH5-DT, RNPC3, RNPC3-DT, NTNG1, SLC25A24, AL359258.2, ENSG00000280186, PRPF38B, ENSG00000290126,
STXBP3, GPSM2, CLCC1, TAF13, TMEM167B, TMEM167B-DT, CFAP276, CELSR2, MYBPHL, SORT1, PSMA5, CYB561D1, AMIGO1, GSTM4, AL450468.1, AL450468.2, STRIP1, LOC105378895, KCNC4, KCNC4-DT, RBM15, RBM15-AS1, LAMTOR5, LAMTOR5-AS1, CEPT1,
DRAM2, WDR77, ATP5PB, RAP1A, DDX20, CTTNBP2NL, WNT2B, ST7L, CAPZA1, RNU7-70P, ENSG00000261595, TAFA3, SLC16A1, ENSG00000226419, LRIG2, LRIG2-DT, PHTF1, DENND2C, VANGL1, ATP1A1, ATP1A1-AS1, AL136376.1, AL390066.1, CD58, TTF2,
CD101-AS1, TRIM45, MAN1A2, TENT5C, TENT5C-DT, WDR3, GDAP2, AL359915.1, LINC01780, REG4, NOTCH2P1, NOTCH2, AC244453.2, SRGAP2C, RUMY2, AL592494.1, ENSG00000290735, ENSG00000233586, AC246785.3, NBPF15, RNVU1-2A, LINC01145, AC245014.1, GPHRA, NBPF25P,
PDZK1, POLR3C, RNF115, NUDT17, ENSG00000244619, ITGA10, PEX11B, GNRHR2, AC243547.2, TXNIP, LOC124904634, ENSG00000291242, NBPF12, PRKAB2, ENSG00000180867, AC242426.2, BCL9, GPHRB, NBPF11, RNVU1-22, RNVU1-21, MIR5087, RNVU1-2, MIR6077, RNVU1-3,
PDE4DIP, LOC124904411, H2BC19P, ENSG00000290791, H2BC20P, ENSG00000290792, OTUD7B, PLEKHO1, MRPS21, ADAMTSL4, MIR4257, ENSG00000203804, ENSG00000289457, RN7SL600P, MCL1, LOC107985203, RNU6-1309P, ARNT, SETDB1, C1orf56, CDC42SE1, MLLT11, TIPE2, VPS72, RN7SL444P,
PI4KB, AL391069.3, AL391069.1, SELENBP1, PSMB4, POGZ, MRPL9, OAZ3, TDRKH, TDRKH-AS1, RORC, C2CD4D, THEM4, S100A11, ENSG00000238279, S100A16, CHTOP, ENSG00000271853, AL162258.2, NPR1, SLC39A1, AL358472.4, RAB13, ENSG00000285641, MIR190B,
UBAP2L, LTAP1, ATP8B2, AL162591.2, CHRNB2, LOC107985206, PYGO2, ENSG00000271380, FLAD1, ADAM15, EFNA4, EFNA4-EFNA3, EFNA1, SLC50A1, TRIM46, KRTCAP2, THBS3-AS1, MIR92B, THBS3, MTX1, CLK2, HCN3, RUSC1, RUSC1-AS1, ENSG00000223503,
DAP3, YY1AP1, ENSG00000203761, GON4L, RIT1, ARHGEF2, SLC25A44, PMF1, PMF1-BGLAP, RHBG, AL139130.1, MIR9-1HG, MEF2D, ENSG00000289593, NES, AL590666.4, CRABP2, METTL25B, ISG20L2, NTRK1, LRRC71, ARHGEF11, ENSG00000286073, DUSP23, TAGLN2,
IGSF8, ITLN2, F11R, USF1, ENSG00000289121, ENSG00000228917, PFDN2, NIT1, B4GALT3, CFAP126, ENSG00000288670, HSPA6, SH2D1B, UAP1, ENSG00000259788, HSD17B7, NUF2, RGS5, LOC127814295, AL356441.1, FAM78B, POGK, MAEL, ILDR2, POU2F1,
ENSG00000272205, CD247, AL359962.3, MPZL1, DCAF6, TIPRL, SFT2D2, LOC101928565, AL031726.2, ENSG00000289466, CCDC181, SLC19A2, Z99572.1, F5, SELL, FIRRM, METTL18, SCYL3, KIFAP3, FMO4, SRP14P4, PRRC2C, TNFSF4, PRDX6-AS1, PRDX6,
KLHL20, DARS2, CENPL, ENSG00000270084, ZBTB37, GAS5, RC3H1, RC3H1-DT, RABGAP1L-AS1, KIAA0040, CRYZL2P, RASAL2, RASAL2-AS1, RALGPS2, ANGPTL1, SOAT1, AXDND1, CEP350, AL353708.1, ENSG00000230124, XPR1, STX6, MR1, AL355482.1, ENSG00000228918,
LAMC1, SMG7, SMG7-AS1, COLGALT2, ENSG00000285847, ENSG00000286378, NIBAN1, IVNS1ABP, ENSG00000273004, RO60, UCHL5, GLRX2, CDC73, F13B, ASPM, DENND1B, C1orf53, NEK7, ENSG00000290125, LINC00862, CAMSAP2, INAVA, ASCL5, TMEM9, ENSG00000286600,
PHLDA3, CSRP1, CSRP1-AS1, IPO9, IPO9-AS1, RNPEP, ELF3, ENSG00000234678, AL691482.3, UBE2T, KDM5B, ENSG00000228288, AC098934.4, ACTG1P25, ENSG00000291234, RABIF, KLHL12, ADIPOR1, CYB5R1, ENSG00000231547, PPFIA4, LINC01353, BTG2, BTG2-DT, ETNK2,
REN, PIK3C2B, TMEM81, RBBP5, NUAK2, ELK4, NUCKS1, RHEX, ENSG00000285417, RUMY1, SRGAP2, DYRK3, DYRK3-AS1, C1orf116, YOD1, PFKFB2, C4BPB, C4BPA, ENSG00000203709, UTP25, SYT14, HHAT, RNU5A-8P, KCNH1, ENSG00000234233,
RCOR3, TRAF5, LINC00467, ENSG00000287033, SLC30A1, NTRAS, NEK2-DT, AC096637.1, LPGAT1, LPGAT1-AS1, PPP2R5A, LINC02608, NENF, LOC105372906, AC092803.1, AC092803.4, ATF3, ENSG00000237980, BATF3, FLVCR1, FLVCR1-DT, RPS6KC1, PROX1, PROX1-AS1, KCTD3,
GPATCH2, SPATA17, RRP15, LYPLAL1, LYPLAL1-DT, C1orf115, MTARC1, ENSG00000286231, AL513314.1, TAF1A, TAF1A-AS1, MIA3, BROX, AIDA, DISP1, RNU4-57P, TP53BP2, ENSG00000288999, ENSG00000291068, AC138393.3, RN7SKP49, FBXO28, ENSG00000236773, NVL, WDR26,
DNAH14, LBR, LOC102723834, AC099066.1, SRP9, EPHX1, AL591895.1, TMEM63A, PYCR2, ENSG00000255835, SDE2, ENSG00000289341, H3-3A, ENSG00000272562, LINC01703, ENSG00000270598, LIN9, PARP1, STUM, LOC124904530, CTSBP1, CDC42BPA, ENSG00000237193, ZNF678, SNAP47,
JMJD4, ARF1, ENSG00000224566, GUK1, IBA57, IBA57-DT, OBSCN-AS1, TRIM11-AS1, TRIM11, AL139288.1, TRIM17, RNF187, ENSG00000279306, RNA5SP18, RHOU, CCSAP, RN7SKP276, ENSG00000290037, NUP133, ENSG00000223635, URB2, TAF5L, PGBD5, LOC124904544, COG2,
C1orf198, ENSG00000223393, TRIM67, GNPAT, FSAF1, SPRTN, EXOC8, EGLN1, RPS15P2, AL355472.2, TARBP1, AL732292.2, TOMM20, SNORA14B, RBM34, ENSG00000289114, ENSG00000235371, LGALS8, LGALS8-AS1, HEATR1, ENSG00000238085, FH, KMO, OPN3, CHML,
AL133390.1, MAP1LC3C, ZBTB18, ENSG00000289055, HNRNPU, BX323046.1, DRC8, ENSG00000272195, ENSG00000235021, SCCPDH, ZNF695, ZNF669, ENSG00000286747, LINC02897, ENSG00000290683, ZNF496, ZNF496-DT, ENSG00000289728, SH3BP5L, MIR3124, ZNF672, ZNF692, ZNF692-DT, ZMYND11, DIP2C-AS1,
DIP2C, IDI1, PITRM1, LINC00705, MANCR, AL355303.1, ENSG00000291045, NET1, ENSG00000242147, TASOR2, GDI2, AL596094.1, IL15RA, RBM17, ENSG00000230121, USP6NL, USP6NL-AS1, DHTKD1, CDC123, NUDT5, OPTN, CCDC3, ENSG00000289266, ENSG00000235763, MCM10,
PHYH, SEPHS1, ENSG00000289585, AL355870.1, BEND7, ENSG00000227175, PRPF18, FAM107B, CDNF, HSPA14, MSANTD7, ACBD7, RPP38, RPP38-DT, NMT2, RSU1, LOC105376435, HACD1, ARL5B, ENSG00000239539, MIR1915, SKIDA1, MLLT10, BMI1, PIP4K2A,
KIAA1217, ARHGAP21, ENKUR, GPR158, ENSG00000289350, MPP7, ENSG00000282996, BAMBI, ENSG00000290014, SVIL, MAP3K8, ENSG00000289874, AL590068.1, LOC105376479, ZNF438, ZEB1, ZEB1-AS1, ENSG00000289412, ARHGAP12, KIF5B, CCDC7, ENSG00000286409, ENSG00000228816, ENSG00000233387, NRP1,
PARD3, ENSG00000226386, CREM, AL392046.1, ZNF248, ENSG00000236514, HSD17B7P2, ENSG00000290535, SEPTIN7P9, CSGALNACT2, CSGALNACT2-DT, RASGEF1A, HNRNPF, AL137026.1, RASSF4, TMEM72-AS1, AL353801.3, ZNF22, MARCHF8, ZFAND4, SNORA74C-1, NCOA4, MSMB, BMS1P1, ZNF488,
MAPK8, ERCC6, OGDHL, SGMS1, ENSG00000226200, ASAH2B, AL589794.2, CSTF2T, DKK1, PRKG1-AS1, MBL2, CISD1, TFAM, FAM13C, CCDC6, RTKN2, EGR2, NRBF2, JMJD1C, JMJD1C-AS1, MRPL35P2, LRRTM3, ENSG00000289325, SIRT1, HNRNPH3,
PBLD, RUFY2, SLC25A16, CCAR1, ENSG00000221184, AL359844.1, DDX50, DDX21, KIFBP, SUPV3L1, TACR2, TSPAN15, FAM241B, MACROH2A2, TYSND1, SAR1A, PPA1, LRRC20, EIF4EBP2, SGPL1, ENSG00000289738, UNC5B, SLC29A3, LOC105378353, VSIR,
CDH23, ENSG00000289592, CHST3, ASCC1, ANAPC16, MCU, P4HA1, ECD, FAM149B1, DNAJC9, DNAJC9-AS1, ENSG00000288559, MRPS16, ENSG00000227540, ANXA7, PPP3CB, PPP3CB-AS1, RNU6-883P, AC022400.4, SEC24C, LOC124902453, POFUT4, ENSG00000279689, CHCHD1, ENSG00000288823,
CAMK2G, VCL, DUSP13B, SAMD8, COMTD1, ZNF503, ZNF503-AS2, AC010997.3, ENSG00000272692, AC010997.5, POLR3A, ZMIZ1-AS1, ZMIZ1, PPIF, ANXA11, LINC00857, PRXL2A, TSPAN14, AL844892.2, AL157893.2, ATAD1, CFL1P1, PTEN, KLLN, MLDHR,
STAMBPL1, FAS, ACTA2, LIPA, IFIT2, IFIT1, IFIT5, PANK1, PANK1-AS1, KIF20B, AL157400.3, ANKRD1, PPP1R3C, FGFBP3, FGFBP3-AS1, IDE, HHEX, AL358613.2, ENSG00000232805, MYOF, CEP55, RBP4, SLC35G1, PLCE1-AS1, AL139124.1,
NOC3L, HELLS, SORBS1, ALDH18A1, TCTN3, CCNJ, ZNF518A, AC021037.1, TLL2, PIK3AP1, FRAT2, ENSG00000225850, RRP12, PGAM1, MMS19, ANKRD2, MORN4, PI4K2A, GOLGA7B, GOLGA7B-DT, PYROXD2, HPS1, HPS1-AS1, ENSG00000289758, CNNM1,
SLC25A28, ENSG00000260475, ENTPD7, AL133353.1, DNMBP-AS1, CWF19L1, BLOC1S2, SCD, ENSG00000231188, SEC31B, MRPL43, TWNK, LZTS2, SFXN3, PDZD7, FGF8, NPM3, OGA, KCNIP2-AS1, KCNIP2, LDB1, NOLC1, ELOVL3, PITX3, NFKB2,
FBXL15, CUEDC2, C10orf95, C10orf95-AS1, SLC68A1, NT5C2, TAF5, PDCD11, ATP5MK, STN1, SLK, ENSG00000289744, LOC102724351, GSTO1, GSTO2, XPNPEP1, ADD3, ADD3-AS1, SMNDC1, DUSP5, SMC3, SHOC2, BBIP1, ACSL5, CASP7,
ABLIM1, FHIP2A, HSPA12A, ENO4, SHTN1, AC023283.1, MIR3663HG, MIR3663, PDZD8, LINC02944, PRLHR, CACUL1, NANOS1, LINC03036, EIF3A, ENSG00000289126, SFXN4, PRDX3, RGS10, INPP5F, SEC23IP, AL391425.1, WDR11, WDR11-DT, FGFR2,
ATE1, ENSG00000226864, NSMCE4A, AC063960.1, TACC2, FAM24B, C10orf88B, C10orf88, PSTK, IKZF5, ACADSB, HMX2, AL160290.1, LINC02641, AL357127.1, ENSG00000232334, CHST15, FAM53B, AL731577.2, ENSG00000289280, EDRF1, EDRF1-DT, AL158835.2, FANK1, DOCK1,
MKI67, MGMT, FP565171.1, PPP2R2D, AL162274.1, BNIP3, JAKMIP3, ENSG00000235010, STK32C, LRRC27, INPP5A, ADGRA1, AL592071.1, FUOM, PAOX, ENSG00000254536, CYP2E1, ENSG00000213543, BET1L, RIC8A, SIRT3, PSMD13, ENSG00000289568, SIGIRR, ANO9,
LOC124906938, HRAS, LRRC56, MIR210, MIR210HG, PHRF1, GATD1, GATD1-DT, PNPLA2, CRACR2B, AP2A2, TOLLIP, TOLLIP-DT, BRSK2, DUSP8, KRTAP5-AS1, IGF2, IGF2-AS, NAP1L4, FAM86GP, LOC101927708, ENSG00000284639, NUP98, PGAP2, RHOG,
STIM1, STIM1-AS1, AC090587.2, OR52N2, FHIP1B, CNGA4, APBB1, ARFIP2, TIMM10B, ENSG00000283977, TAF10, MRPL17, PPFIBP2, SYT9-AS1, EIF3F, TUB, LMO1, STK33, DENND2B, AKIP1, TMEM9B, ENSG00000254860, MIR5691, AC079296.2, DENND5A,
TMEM41B, ZNF143, ZNF143-AS1, SBF2, RNF141, IRAG1-AS1, EIF4G2, LOC101928053, LOC124902629, ENSG00000289919, ENSG00000255400, MICAL2, PARVA, TEAD1, AC013549.3, AC013762.1, ENSG00000255018, BMAL1, ENSG00000290083, BTBD10, AC021269.3, COPB1, PDE3B, CALCP, KCNJ11,
KCNC1, SERGEF, SAAL1, ENSG00000255254, SAA3P, SAA4, LDHA, TSG101, ENSG00000289499, SPTY2D1, E2F8, NAV2, ENSG00000270607, SLC17A6, SLC17A6-DT, FANCF, GAS2, SVIP, AC006299.1, BDNF, PAX6, ENSG00000281880, AL035078.3, WT1-AS, WT1,
ENSG00000278822, EIF3M, DEPDC7, C11orf91, CD59, CAPRIN1, LOC101929918, ABTB2, ELF5, SLC1A2, ENSG00000215380, FJX1, RAG1, TRAF6, ENSG00000280331, LRRC4C, API5, TTC17, AC087276.2, HSD17B12, ALKBH3-AS1, AC087521.3, ACCS, EXT2, CD82,
PRDM11, ENSG00000254427, ENSG00000255267, CRY2, MAPK8IP1, PEX16, PHF21A, AC116021.1, ENSG00000289990, ENSG00000255007, DGKZ, CHRM4, AMBRA1, ZNF408, ARHGAP1, MIR6745, DDB2, NR1H3, SLC39A13, SLC39A13-AS1, KBTBD4, NDUFS3, NUP160, CNOT12, AP000781.1,
SSRP1, RTN4RL2, SLC43A1, TIMM10, UBE2L6, MIR130AHG, MED19, TMX2, TMX2-CTNND1, SELENOH, ENSG00000254732, BTBD18, CTNND1, GLYATL1-AS1, FAM111A, DTX4, PATL1, AP000640.1, CCDC86, AP000777.2, PTGDR2, TKFC, DDB1, TMEM216, LRRC10B,
MIR4488, SYT7, DAGLA, MYRF, MYRF-AS1, FADS3, BEST1, FTH1, ENSG00000279491, LINC02733, EEF1DP8, AP003306.1, ASRGL1, AP003306.2, EEF1G, ENSG00000289562, MTA2, ROM1, EML3, GANAB, LBHD1, UQCC3, UBXN1, TMEM179B, AP001160.3,
NXF1, SLC3A2, SNHG1, SNORD25, SNORD27, SNORD26, ZFTA, MARK2, RNU6-45P, STIP1, ENSG00000289486, FKBP2, LOC114841035, PLCB3, BAD, GPR137, CATSPERZ, RPS6KA4, LINC02724, SLC22A11, NRXN2, RASGRP2, MIR194-2HG, ATG2A, ARL2,
ARL2-SNX15, SNX15, ENSG00000270775, NAALADL1, VPS51, MRPL49, FAU, SPDYC, CAPN1, CAPN1-AS1, CDC42EP2, TIGD3, ENSG00000289231, FAUP4, ENSG00000290061, MALAT1, AP000769.2, LTBP3, PCNX3, SIPA1, RELA, RELA-DT, RN7SL309P, AP5B1, MUS81,
EFEMP2, DRAP1, C11orf68, TSGA10IP, SART1, BANF1, EIF1AD, GAL3ST3, KLC2, LOC124902694, AP001107.3, RIN1, BRMS1, BRD9P1, AP001107.5, NPAS4, CCS, CCDC87, RBM14, RBM14-RBM4, RBM4, RBM4B, RCE1, PC, KDM2A,
GRK2, SSH3, POLD4, CLCF1, ENSG00000256514, RAD9A, PPP1CA, CORO1B, TMEM134, AIP, PITPNM1, CDK2AP2, ENSG00000289343, ENSG00000231793, NUDT8, TBX10, ACY3, FAM86C2P, LINC02754, ENSG00000254610, ENSG00000290995, NDUFS8, GLTC1, TCIRG1, ENSG00000289908,
CHKA, ENSG00000255236, C11orf24, LOC105369363, LRP5, PPP6R3, CPT1A, ENSG00000250508, CCND1, LTO1, FADD, PPFIA1, ENSG00000289074, CTTN, ENSG00000246889, DHCR7, DHCR7-DT, VPS51P11, ENSG00000284625, FAM86C1P, ENSG00000291186, ALG1L9P, LAMTOR1, ANAPC15, PDE2A-AS1,
FCHSD2, AP002761.2, P2RY2, LOC124902709, P2RY6, ARHGEF17-AS1, RELT, LIPT2, LIPT2-AS1, POLD3, NEU3, AP001972.4, SLCO2B1, ENSG00000255136, ARRB1, GDPD5, AP001922.6, AP003031.1, UVRAG, ENSG00000255507, THAP12, GVQW3, AP003119.1, AP003119.3, ACER3,
PAK1, AQP11, CLNS1A, INTS4, KCTD14, ALG8, KCTD21-AS1, PRCP, DDIAS, PCF11, ANKRD42, ANKRD42-DT, DLG2, TMEM126B, CREBZF, CCDC89, SYTL2, AP003128.1, PICALM, ME3, FZD4, FZD4-DT, TMEM135, CTSC, LOC101929174,
NAALAD2, SMCO4, CEP295, ENSG00000250519, MRE11, ANKRD49, FUT4, CWC15, KDM4D, ENDOD1, ENSG00000245552, MTMR2, ARHGAP42, ARHGAP42-AS1, YAP1, YAP1-DT, RPS6P17, BIRC3, BIRC2, ENSG00000288833, TMEM123, WTAPP1, DCUN1D5, DYNC2H1, CASP4,
MSANTD4, AASDHPPT, KBTBD3, CWF19L2, ACAT1, AP002433.1, NPAT, ATM, C11orf65, POGLUT3, ENSG00000287245, ZC3H12C, FDX1, POU2AF3, LOC100132078, SIK2, PPP2R1B, CFAP68, FDXACB1, ENSG00000258529, DLAT, TIMM8B, SDHD, ENSG00000255292, BCO2,
TTC12, TTC12-DT, DRD2, TMPRSS5, USP28, HTR3A, NNMT, RBM7, C11orf71, ENSG00000255663, CADM1, BUD13, BUD13-DT, ZPR1, APOA5, APOA4, APOC3, PAFAH1B2, ENSG00000254678, SIDT2, PCSK7, RNF214, CEP164, AP000892.1, AP000757.2,
UBE4A, TMEM25, TTC36-AS1, IFT46, ENSG00000255239, DDX6, AP004609.3, UPK2, CENATAC, ENSG00000255121, RPS25, TRAPPC4, ENSG00000283704, SLC37A4, HMBS, DPAGT1, ENSG00000289124, NLRX1, DRC12, CBL, MCAM, LOC124900316, RNF26, C1QTNF5, USP2-AS1,
USP2, NECTIN1, ENSG00000254854, AP001360.1, LOC107984399, TLCD5, ARHGEF12, GRIK4, TBCEL, SC5D, SORL1, SORL1-AS1, MIR100HG, UBASH3B, HSPA8, AP000926.2, LOC124900305, VWA5A, NRGN, ESAM-AS1, MSANTD2, MSANTD2-AS1, ROBO3, TMEM218, ENSG00000289631,
CHEK1, ENSG00000288907, ENSG00000260209, HYLS1, VSIG10L2, TIRAP, DCPS, TIRAP-AS1, ST3GAL4, GSEC, BARX2, APLP2, ZBTB44-DT, ZBTB44, ENSG00000254842, SNX19, ENSG00000279711, VPS26B, NCAPD3, GLB1L2, IQSEC3, LOC105369595, RAD52, ERC1, AC004803.1,
FBXL14, ENSG00000289832, DCP1B, AC005342.1, LINC02371, ENSG00000256902, ITFG2, ENSG00000258325, FOXM1, RHNO1, LOC124902860, TULP3, AC125807.2, AC005865.2, ENSG00000291189, TIGAR, FERRY3, RAD51AP1, DYRK4, ENSG00000272921, AKAP3, NDUFA9, ENSG00000255639, PLEKHG6, NCAPD2,
MRPL51, GAPDH, ENSG00000269968, IFFO1, CHD4, ENSG00000285238, ING4, AC125494.1, ZNF384, ENSG00000289303, MLF2, PTMS, P3H3, TPI1, LRRC23, ENSG00000111671, RPL13P5, U47924.3, ENO2, ATN1, U47924.1, LPCAT3, SLC2A14, RPS20P29, RPS20P28,
FAM66C, FAM86FP, AC092745.5, PHC1, AC006581.2, LINC00612, A2M-AS1, LOC374443, STYK1, YBX3, LINC02366, SMIM10L1, AC134349.1, ENSG00000255790, IQSEC3P2, BCL2L14, LRP6, BORCS5, LOH12CR2, DUSP16, GPR19, CDKN1B, MIR614, HEBP1, HTR7P1,
AC023790.2, EMP1, AC022276.1, ATF7IP, ENSG00000244573, ENSG00000290040, AC007655.1, RERG, AC073651.1, PLEKHA5, AEBP2, RECQL, GOLT1B, ETNK1, ETNK1-DT, KRAS, AC087239.1, ENSG00000289928, FAM133GP, RASSF8, RASSF8-AS1, MED21, PPFIBP1, AC009509.2, PTHLH,
CCDC91, AC022364.1, FAR2-AS1, IPO8, AC012673.1, CAPRIN2, LINC00941, AC010198.1, ENSG00000256159, DENND5B, ETFBKMT, ENSG00000276058, BICD1, BICD1-AS1, FGD4, PKP2, ALG10, LINC02963, CPNE8, ENSG00000257718, SLC2A13, CNTN1, AC006197.2, YAF2, PRICKLE1,
PUS7L, IRAK4, KNOP1P2, SCAF11, ENSG00000289046, SLC38A1, SLC38A2, AMIGO2, PCED1B, LOC124900322, SLC48A1, TMEM106C, ENSG00000279840, ASB8, ZNF641, AC090115.1, KANSL2, CCNT1, CACNB3, DRC2, RPL32P27, ARF3, ENSG00000272822, WNT1, AC011603.3,
DDN, RHEBL1, LMBR1L, ENSG00000258017, C1QL4, PRPF40B, FMNL3, TMBIM6, BCDIN3D, AQP6, RACGAP1, ASIC1, SMARCD1, COX14, AC074032.1, LIMA1, LARP4, DIP2B, ATF1, SLC11A2, TFCP2, POU6F1, DAZAP2, SMAGP, SLC4A8,
SLC4A8-AS1, SCN8A, AC068987.2, TMDD1, TAMALIN, ENSG00000241146, EIF4B, SPRYD3, IGFBP6, ENSG00000257808, RARG, PFDN5, ENSG00000288663, SP1, PRR13, ENSG00000257379, PCBP2, MAP3K12, ATF7, ATF7-NPFF, ATP5MC2, CISTR, HOXC10, ENSG00000251151, ENSG00000273049,
HOXC9, HOXC-AS1, HOXC4, ENSG00000273046, HOXC5, ENSG00000289154, ENSG00000289854, TMT1B, RDH5, CD63, CD63-AS1, GDF11, ORMDL2, SARNP, DNAJC14, TMEM198B, PYM1, DGKA, CDK2, PMEL, AC025162.1, SUOX, IKZF4, AC034102.4, MYL6,
MYL6B-AS1, NABP2, ANKRD52, PAN2, IL23A, APOF, ENSG00000274823, SPRYD4, RBMS2, ATP5F1B, SNORD59A, PTGES3, AC026120.3, ZBTB39, MYO1A, STAT6, NXPH4, R3HDM2, R3HDM2-DT, GLI1, LOC124902947, KIF5A, PIP4K2C, SLC26A10P, B4GALNT1,
OS9, AGAP2-AS1, MARCHF9, CYP27B1, METTL1, EEF1AKMT3, ENSG00000257921, TSFM, LINC03235, MON2, MIRLET7I, LINC01465, RXYLT1, KICS2, ENSG00000243024, RASSF3, RASSF3-AS1, AC078962.3, TBC1D30, GNS, ENSG00000288591, LEMD3, LOC124902953, ENSG00000255866, LINC02454,
LOC105369187, RPSAP52, RNA5SP362, LLPH, LLPH-DT, TMBIM4, ENSG00000228144, HELB, LINC02420, DYRK2, AC022511.1, SLC35E3, ENSG00000256678, ENSG00000289595, MDM2, YEATS4, FRS2, CCT2, MIR3913-1, MIR3913-2, CNOT2, PRANCR, KCNMB4, ENSG00000258168, TSPAN8,
LOC124902964, TPH2, CAPS2, GLIPR1L1, AC121761.2, PHLDA1, ENSG00000257839, NAP1L1, BBS10, SYT1, ENSG00000257191, PAWR, ENSG00000258048, PPP1R12A, PPP1R12A-AS1, LINC01490, ACSS3, AC091214.1, SLC6A15, ENSG00000139323, POC1B-GALNT4, BTG1, ENSG00000245904, AC138123.1, NUDT4,
ENSG00000257252, CRADD, ENSG00000257360, CEP83, CEP83-DT, NDUFA12, ENSG00000289510, METAP2, USP44, HAL, ENSG00000257878, CDK17, CFAP54, NEDD1, SLC9A7P1, TMPO, TMPO-AS1, SLC25A3, APAF1, IKBIP, BLTP3B, BLTP3B-DT, SCYL2, DEPDC4, GAS2L3,
UTP20, ARL1, ENSG00000258230, GNPTAB, LINC00485, PAH, LINC02401, NT5DC3, ENSG00000257327, TDG, UQCC6, ENSG00000288744, TXNRD1, SLC41A2, WASHC4, C12orf75, TMEM263, TMEM263-DT, MTERF2, CRY1, AC078929.1, ABTB3, PWP1, PRDM4, SART3,
CORO1C, SSH1, DAO, ALKBH2, AC007637.1, KCTD10, UBE3B, FAM222A-AS1, GLTP, AC007834.1, TCHP, GIT2, ANKRD13A, ENSG00000280426, IFT81, GPN3, FAM216A, VPS29, CCDC63, SH2B3, ATXN2, ATXN2-AS, BRAP, ACAD10, ENSG00000257767,
ALDH2, TRAFD1, RPH3A, PLBD2, RBM19, TBX3, TBX3-AS1, MED13L, SPRING1, RNFT2, ENSG00000290033, HRK, FBXW8, FBXO21, RFC5, WSB2, VSIG10, SUDS3, LOC124903031, BICDL1, RAB35, RAB35-AS1, GCN1, RPLP0, PXN-AS1,
PLA2G1B, AC003982.1, COX6A1, ENSG00000111780, TRIAP1, GATC, DYNLL1, NRAV, COQ5, CABP1, CABP1-DT, UNC119B, OASL2P, ENSG00000279001, P2RX7, P2RX4, ANAPC5, RNF34, MIR7107, KDM2B, ENSG00000256742, RHOF, B3GNT4, DIABLO, VPS33A,
ENSG00000256861, CLIP1, CCDC62, HIP1R, AC027290.1, ENSG00000280138, VPS37B, ABCB9, OGFOD2, ENSG00000256028, ARL6IP4, ENSG00000280381, PITPNM2, CDK2AP1, RILPL2, RILPL1, TMED2, ENSG00000247373, DDX55, TCTN2, ATP6V0A2, DNAH10, CCDC92, ZNF664, ENSG00000274874,
NCOR2, DHX37, BRI3BP, AACS, AC079949.3, STX2, SFSWAP, ENSG00000279283, PUS1, ENSG00000255992, EP400, EP400P1, NOC4L, DDX51, AC138466.1, LINC02361, FBRSL1, AC131212.1, GOLGA3, CHFR, ENSG00000236617, NANOGNBP2, ZMYM5, AL355001.2, CRYL1,
IL17D, AL161772.1, ENSG00000279135, ENSG00000233780, RPSAP54, LATS2, SAP18, LOC124900339, SKA3, MRPL57, MIPEPP3, LOC101928764, ZDHHC20, MICU2, FGF9, ENSG00000289860, SACS, LINC00327, TNFRSF19, ENSG00000289332, MTMR6, NUP58, AL590787.1, AL159978.1, AL160035.1
